Gene list: Abnormal Sympathetic Neuron Morphology MP:0001025
Species: Mus musculus
Database: Enrichr library MGI Mammalian Phenotype Level 4 2024
Set type: genes associated with a phenotype
Resource: http://www.informatics.jax.org/

Genes (9):
- Gfra3 (glial cell line derived neurotrophic factor family receptor alpha 3)
- Bcl2l11 (BCL2 like 11)
- Ret (ret proto-oncogene)
- Casp2 (caspase 2)
- Bcl2 (B cell leukemia/lymphoma 2)
- Egr3 (early growth response 3)
- Sox10 (SRY (sex determining region Y)-box 10)
- Bax (BCL2-associated X protein)
- Artn (artemin)
